Set: peptide transport (GO:0015833)
Species: Caenorhabditis elegans
Database: WormEnrichr library GO Biological Process 2018
Set type: genes annotated to a Gene Ontology biological process

Genes (12):
- aka-1 (FYVE-type domain-containing protein)
- C01A2.4 (Charged multivesicular body protein 2b)
- did-2 (Charged multivesicular body protein 1b)
- haf-1 (HAlF transporter (PGP related))
- let-413 (PDZ domain-containing protein;Protein Scribble homolog let-413)
- npp-10 (Nuclear pore complex protein Nup98)
- npp-16 (Nuclear pore complex protein npp-16)
- npp-9 (Nuclear Pore complex Protein)
- ran-5 (RanBD1 domain-containing protein)
- scm-1 (Secretory carrier-associated membrane protein)
- vps-2 (Charged multivesicular body protein 2a)
- vps-24 (Charged multivesicular body protein 3)
